# HP_ADENOMA_SEBACEUM

Organism: Homo sapiens
Source: MSigDB 2026.2.Hs, Human Phenotype Ontology

Adenoma sebaceum. The presence of a sebaceous adenoma with origin in the sebum secreting cells of the skin. [https://orcid.org/0000-0002-0736-9199]

Members (18):
- EPCAM (epithelial cell adhesion molecule)
- HRAS (HRas proto-oncogene, GTPase)
- IFNG (interferon gamma)
- KRAS (KRas proto-oncogene, GTPase)
- KRT17 (keratin 17)
- MEN1 (menin 1)
- MLH1 (mutL homolog 1)
- MSH2 (mutS homolog 2)
- MSH6 (mutS homolog 6)
- NRAS (NRAS proto-oncogene, GTPase)
- PIK3CA (phosphatidylinositol-4,5-bisphosphate 3-kinase catalytic subunit alpha)
- PLCD1 (phospholipase C delta 1)
- PMS1 (PMS1 homolog 1, mismatch repair system component)
- PMS2 (PMS1 homolog 2, mismatch repair system component)
- PTEN (phosphatase and tensin homolog)
- TGFBR2 (transforming growth factor beta receptor 2)
- TSC1 (TSC complex subunit 1)
- TSC2 (TSC complex subunit 2)

Exact source: HP:0009720
